somatic muscle cell
Drosophila melanogaster, Alliance of Genome Resources curated wild-type expression

Muscle cell that serves to change the position of some part of the body. These cells are usually attached to the body wall. Fibers of somatic muscles are multinucleate, with the contractile material grouped into fibrils.

Identifier: FBbt:00005073
Synonyms: skeletal muscle cell; Somatic and visceral muscles appear striated (Miller, 1950).
Parent terms: is a muscle cell; is a syncytium; part of somatic muscle
Child terms with annotated genes: posterior spiracle retractor muscle cell (1); larval somatic muscle cell (797); adult somatic muscle cell (116); tubular muscle cell (6); synchronous muscle cell (18); asynchronous muscle cell (15); embryonic somatic muscle cell (36)
Further genes annotated only to more specific terms: 842

Genes expressed here (32):
- ap (apterous): (embryonic stage, in situ reporter) PMID:7600992
- Ced-12 (Ced-12): (embryonic stage 12, RNA in situ) PMID:18163987; (embryonic stage 11, RNA in situ) PMID:18163987
- CG9416 (uncharacterized protein): (embryonic stage 13, RNA in situ) PMID:16740481; (embryonic stage 13, in situ reporter) PMID:16740481
- Con (Connectin): (embryonic stage, RNA in situ) PMID:1505024
- da (daughterless): (embryonic stage, immunohistochemistry) PMID:7600969
- Dab (Disabled): (embryonic stage, protein expression) PMID:7680635
- Fmr1 (Fragile X messenger ribonucleoprotein 1): (embryonic stage 16, immunohistochemistry) PMID:11046149
- Gapdh1 (Glyceraldehyde 3 phosphate dehydrogenase 1): (embryonic stage 15, RNA in situ) PMID:24191061
- GluRIIA (Glutamate receptor IIA): (third instar larval stage, immunohistochemistry) PMID:14960613
- GluRIIB (Glutamate receptor IIB): (third instar larval stage, immunohistochemistry) PMID:14960613
- GluRIIC (Glutamate receptor IIC): (third instar larval stage, immunohistochemistry) PMID:14960613; (embryonic stage 17, RNA in situ) PMID:14960613; 2 more
- GluRIID (Glutamate receptor IID): (embryonic stage, immunohistochemistry) PMID:15788778; (larval stage, immunohistochemistry) PMID:15788778
- how (held out wings): (embryonic stage 16, in situ reporter) PMID:9169854; (late embryonic stage, in situ reporter) PMID:8086336; 2 more
- Ldh (Lactate dehydrogenase): (embryonic stage 15, RNA in situ) PMID:24191061
- Mef2 (Myocyte enhancer factor 2): (embryonic stage 17, in situ reporter) PMID:8654890; (embryonic stage 13, in situ reporter) PMID:8654890; 4 more
- Mhc (Myosin heavy chain): (second instar larval stage, in situ reporter) PMID:11675495; (embryonic stage 16, transcript expression) PMID:2549511; 6 more
- mri (mrityu): (embryonic stage 12, RNA in situ) PMID:17486548; (embryonic stage 16, RNA in situ) PMID:17486548; 5 more
- Msp300 (Muscle-specific protein 300 kDa): (third instar larval stage, immunohistochemistry) PMID:22927463
- mtSSB (mitochondrial single stranded DNA-binding protein): (larval stage, immunohistochemistry) PMID:1460464
- Pdp1 (PAR-domain protein 1): (embryonic stage 14, RNA in situ) PMID:9409684
- Pfk (Phosphofructokinase): (embryonic stage 15, RNA in situ) PMID:24191061
- Pgk (Phosphoglycerate kinase): (embryonic stage 15, RNA in situ) PMID:24191061
- Pglym78 (Phosphoglyceromutase 78): (embryonic stage 15, RNA in situ) PMID:24191061
- PyK (Pyruvate kinase): (embryonic stage 15, RNA in situ) PMID:24191061
- RyR (Ryanodine receptor): (embryonic stage 16, transcript expression) PMID:1338312; (embryonic stage 13, transcript expression) PMID:1338312; 8 more
- Socs36E (Suppressor of cytokine signaling at 36E): (embryonic stage 11, RNA in situ) PMID:19217429
- Stat92E (Signal-transducer and activator of transcription protein at 92E): (embryonic stage 11, RNA in situ) PMID:19217429
- Tpi (Triose phosphate isomerase): (embryonic stage 15, RNA in situ) PMID:24191061
- Vha16-1 (Vacuolar H[+] ATPase 16kD subunit 1): (larval stage, immunohistochemistry) PMID:11206329
- vn (vein): (embryonic stage 16, RNA in situ) PMID:8824589
- wupA (wings up A): (embryonic stage 12, RNA in situ) PMID:14718563; (embryonic stage 13, RNA in situ) PMID:14718563; 1 more
- zfh1 (Zn finger homeodomain 1): (embryonic stage, immunohistochemistry) PMID:1680377
